autosomal dominant cerebral arteriopathy with subcortical infarcts and leukoencephalopathy 2
Rattus norvegicus, Rat Genome Database disease ontology annotations

A CADASIL characterized by stroke, transient ischemic attacks, cognitive impairment, dementia, balance impairment, gait disturbance, headaches, and/or seizures associated with early confluent or confluent diffuse white matter hyperintensities that has material basis in heterozygous mutation in the HTRA1 gene on chromosome 10q26.

Identifier: DOID:0111036
Synonyms: autosomal dominant cerebral arteriopathy with subcortical infarcts and leukoencephalopathy type 2; CADASIL 2; CEREBRAL ARTERIOPATHY, AUTOSOMAL DOMINANT, WITH SUBCORTICAL INFARCTS AND LEUKOENCEPHALOPATHY, TYPE 2; CEREBRAL ARTERIOPATHY WITH SUBCORTICAL INFARCTS AND LEUKOENCEPHALOPATHY 2; HTRA1-RELATED AUTOSOMAL DOMINANT CEREBRAL SMALL VESSEL DISEASE
Parent terms: is a autosomal dominant disease; is a CADASIL
Evidence codes: ISO sequence orthology

Genes annotated directly (2):
- Notch3 (notch receptor 3): ISO from ClinVar PMID:28492532
- Htra1 (HtrA serine peptidase 1): ISO from OMIM; ISO from ClinVar PMID:11889251
